# copper chaperone activity

Organism: Candida parapsilosis CDC317
Source: Gene Ontology annotations
Aspect: molecular function
Evidence codes: IEA electronic annotation

Directly binding to and delivering copper ions to a target protein.

Genes annotated directly (2):
- CCS1 (copper chaperone): enables, IEA
- SCO1 (Cu-binding protein): enables, IEA

Identifier: GO:0016531
Synonyms: copper carrier activity
Parent terms: is a metallochaperone activity
